# PMC10312454-media-5.xlsx-Genotype hits-TIE1 TIE1

Organism: Homo sapiens
Source: Enrichr library Rummagene kinases
Set type: gene sets mined from supplementary tables of open-access papers
Resource: https://rummagene.com/

Genes (155):
CDK18, TAF1, RPS6KA4, CSNK2A2, FPGT-TNNI3K, FGFR4, RIPK2, FGR, TXK, CDC42BPA, NEK5, AURKA, IRAK4, MAP3K4, JAK3, STK35, TBK1, CAMK4, STK32A, ULK2, MYO3B, PDK3, EIF2AK3, DCLK2, PDGFRB,
KSR2, ADCK2, RPS6KA6, DSTYK, CLK3, PRKG1, YES1, MLKL, CDKL1, COQ8B, CDK2, CAMKK1, ERBB3, CAMK2G, GRK3, PRKCQ, CDK19, LCK, FLT3, SCYL2, SRC, AURKB, PIK3C2B, MARK3, MYLK3,
HUNK, MYLK4, PRKG2, PKN1, BTK, PASK, CDK9, SIK2, PRAG1, ATM, PAK6, VRK1, FGFR1, CAMK2B, SPEG, GUCY2F, ROCK1, SRMS, ALPK2, MAP2K1, LMTK3, CDC42BPB, AKT2, DCLK3, PIK3CA,
MST1R, IGF1R, BRD2, WNK4, MARK4, PIK3R4, ALK, TTBK1, CSF1R, BUB1, CIT, MAP3K11, CDKL2, TYRO3, MAP3K6, DAPK3, PDK2, EPHA5, CHEK1, ROR1, MAP2K5, AURKC, CSNK1G2, SGK2, PIK3CB,
BRD3, TTBK2, PAK2, EIF2AK4, ACVRL1, INSRR, STK26, SBK1, STK24, EPHA2, MAP3K15, CSNK1G3, VRK2, TNIK, ALPK3, WNK3, RPS6KB1, IRAK2, OXSR1, PRKD2, KALRN, ULK4, CHUK, DYRK1B, CHEK2,
DDR1, PIM1, BUB1B-PAK6, DYRK2, GUCY2C, DMPK, NEK6, ANKK1, MAP4K2, RPS6KB2, SCYL3, STK32B, TAF1L, TYK2, ILK, GRK2, IRAK1, PIK3CG, MAPK9, BRAF, TNNI3K, ERBB4, HSPB8, PIK3CD, MAP2K7,
CDK13, MAP3K12, MAPK11, SYK, STK10

Study: PMC10312454
